Gene set: suspected
Species: Homo sapiens
Database: Harmonizome dataset GeneRIF Biological Term Annotations
Set type: biological term
Association: gene-biological term associations from literature-supported statements describing functions of genes
Measurement: association by literature curation

Genes (147):
- PTX3 (pentraxin 3)
- SUOX (sulfite oxidase)
- ENO2 (enolase 2)
- IGF1R (insulin like growth factor 1 receptor)
- TFE3 (transcription factor binding to IGHM enhancer 3)
- SETX (senataxin)
- PRKN (parkin RBR E3 ubiquitin protein ligase)
- MT-ND5 (mitochondrially encoded NADH dehydrogenase 5)
- GPR55 (G protein-coupled receptor 55)
- MKI67 (marker of proliferation Ki-67)
- PMS2 (PMS1 homolog 2, mismatch repair system component)
- CFTR (CF transmembrane conductance regulator)
- PAPPA (pappalysin 1)
- PF4 (platelet factor 4)
- MT-ND1 (mitochondrially encoded NADH dehydrogenase 1)
- STEAP1 (STEAP family member 1)
- TNNT2 (troponin T2, cardiac type)
- PAFAH1B1 (platelet activating factor acetylhydrolase 1b regulatory subunit 1)
- EDNRB (endothelin receptor type B)
- IL3 (interleukin 3)
- RUNX1 (RUNX family transcription factor 1)
- PLAT (plasminogen activator, tissue type)
- TLR1 (toll like receptor 1)
- APP (amyloid beta precursor protein)
- SLC6A4 (solute carrier family 6 member 4)
- SPG11 (SPG11 vesicle trafficking associated, spatacsin)
- TP53 (tumor protein p53)
- UBE2B (ubiquitin conjugating enzyme E2 B)
- MPL (MPL proto-oncogene, thrombopoietin receptor)
- IMPG1 (interphotoreceptor matrix proteoglycan 1)
- GCK (glucokinase)
- CCR5 (C-C motif chemokine receptor 5)
- LMNA (lamin A/C)
- RET (ret proto-oncogene)
- TLR2 (toll like receptor 2)
- LDLR (low density lipoprotein receptor)
- SLC16A1 (solute carrier family 16 member 1)
- HABP2 (hyaluronan binding protein 2)
- HEXB (hexosaminidase subunit beta)
- MSLN (mesothelin)
- CDKL5 (cyclin dependent kinase like 5)
- AGTR1 (angiotensin II receptor type 1)
- OPA3 (outer mitochondrial membrane lipid metabolism regulator OPA3)
- TNFRSF11B (TNF receptor superfamily member 11b)
- TNNI3 (troponin I3, cardiac type)
- SEPTIN9 (septin 9)
- UGT1A1 (UDP glucuronosyltransferase family 1 member A1)
- CACNA1A (calcium voltage-gated channel subunit alpha1 A)
- MSH6 (mutS homolog 6)
- BRCA1 (BRCA1 DNA repair associated)
- MT-ATP6 (mitochondrially encoded ATP synthase 6)
- EIF2B4 (eukaryotic translation initiation factor 2B subunit delta)
- PAX6 (paired box 6)
- TTR (transthyretin)
- F8 (coagulation factor VIII)
- MAOA (monoamine oxidase A)
- TP63 (tumor protein p63)
- SLC22A5 (solute carrier family 22 member 5)
- GP6 (glycoprotein VI platelet)
- AP2S1 (adaptor related protein complex 2 subunit sigma 1)
- EWSR1 (EWS RNA binding protein 1)
- STS (steroid sulfatase)
- S100B (S100 calcium binding protein B)
- S100A1 (S100 calcium binding protein A1)
- RAB3GAP1 (RAB3 GTPase activating protein catalytic subunit 1)
- PACRG (parkin coregulated)
- PKM (pyruvate kinase M1/2)
- GH1 (growth hormone 1)
- MNDA (myeloid cell nuclear differentiation antigen)
- HBE1 (hemoglobin subunit epsilon 1)
- DCDC2 (doublecortin domain containing 2)
- MMP7 (matrix metallopeptidase 7)
- ANO1 (anoctamin 1)
- RS1 (retinoschisin 1)
- SLC9A6 (solute carrier family 9 member A6)
- ZIC2 (Zic family zinc finger 2)
- ENG (endoglin)
- SNCA (synuclein alpha)
- WIPF1 (WAS/WASL interacting protein family member 1)
- COMP (cartilage oligomeric matrix protein)
- CRP (C-reactive protein)
- SLC25A13 (solute carrier family 25 member 13)
- GPC5 (glypican 5)
- COL2A1 (collagen type II alpha 1 chain)
- CHD7 (chromodomain helicase DNA binding protein 7)
- OPA1 (OPA1 mitochondrial dynamin like GTPase)
- PGF (placental growth factor)
- NPPB (natriuretic peptide B)
- MYH9 (myosin heavy chain 9)
- PHF6 (PHD finger protein 6)
- CUL3 (cullin 3)
- APRT (adenine phosphoribosyltransferase)
- CDKN2A (cyclin dependent kinase inhibitor 2A)
- AHI1 (Abelson helper integration site 1)
- PCDH11X (protocadherin 11 X-linked)
- MLH1 (mutL homolog 1)
- NR0B1 (nuclear receptor subfamily 0 group B member 1)
- JAK2 (Janus kinase 2)
- FABP3 (fatty acid binding protein 3)
- CKM (creatine kinase, M-type)
- BRCA2 (BRCA2 DNA repair associated)
- ADAMTS13 (ADAM metallopeptidase with thrombospondin type 1 motif 13)
- CDK4 (cyclin dependent kinase 4)
- PRPF8 (pre-mRNA processing factor 8)
- PLTP (phospholipid transfer protein)
- EIF2B1 (eukaryotic translation initiation factor 2B subunit alpha)
- MB (myoglobin)
- NDP (norrin cystine knot growth factor NDP)
- CGB3 (chorionic gonadotropin subunit beta 3)
- CHI3L1 (chitinase 3 like 1)
- LRPPRC (leucine rich pentatricopeptide repeat containing)
- MSH2 (mutS homolog 2)
- SCUBE1 (signal peptide, CUB domain and EGF like domain containing 1)
- NME1 (NME/NM23 nucleoside diphosphate kinase 1)
- FRMD7 (FERM domain containing 7)
- TIRAP (TIR domain containing adaptor protein)
- COQ10A (coenzyme Q10A)
- SCN4A (sodium voltage-gated channel alpha subunit 4)
- BMPR2 (bone morphogenetic protein receptor type 2)
- NF1 (neurofibromin 1)
- ATRX (ATRX chromatin remodeler)
- SYK (spleen associated tyrosine kinase)
- MNX1 (motor neuron and pancreas homeobox 1)
- ACADM (acyl-CoA dehydrogenase medium chain)
- PDE11A (phosphodiesterase 11A)
- DNM2 (dynamin 2)
- COL7A1 (collagen type VII alpha 1 chain)
- KIF7 (kinesin family member 7)
- SPRY2 (sprouty RTK signaling antagonist 2)
- HMGB1 (high mobility group box 1)
- ASPA (aspartoacylase)
- PHKG2 (phosphorylase kinase catalytic subunit gamma 2)
- HBD (hemoglobin subunit delta)
- HFE (homeostatic iron regulator)
- ARX (aristaless related homeobox)
- MEF2A (myocyte enhancer factor 2A)
- KIT (KIT proto-oncogene, receptor tyrosine kinase)
- SCN1A (sodium voltage-gated channel alpha subunit 1)
- GBE1 (1,4-alpha-glucan branching enzyme 1)
- SGCG (sarcoglycan gamma)
- PRNP (prion protein (Kanno blood group))
- POLH (DNA polymerase eta)
- IMPG2 (interphotoreceptor matrix proteoglycan 2)
- NEU1 (neuraminidase 1)
- HADH (hydroxyacyl-CoA dehydrogenase)
- EFNB1 (ephrin B1)
- EGFR (epidermal growth factor receptor)
